Organism: Homo sapiens
Source: TISSUES (Jensen lab), knowledge channel; confidence from 1 to 5 (part 2 of 4)
Aspect: BrendaTissueOBO

Genes annotated directly: confidence 4, UniProtKB-RC, continued:
EEF1AKMT3, EEF1B2, EEF1D, EEF1E1, EEF1G, EEF2, EEF2K, EEF2KMT, EEFSEC, EEPD1, EFCAB10, EFCAB11, EFCAB12, EFCAB13, EFCAB14, EFCAB3, EFCAB5, EFCAB6, EFCAB7, EFCC1, EFEMP1, EFEMP2, EFHB, EFHC1, EFHC2,
EFHD1, EFHD2, EFL1, EFNA1, EFNA2, EFNA3, EFNA5, EFNB1, EFNB2, EFNB3, EFR3A, EFS, EFTUD2, EGF, EGFL6, EGFL7, EGFLAM, EGFR, EGLN1, EGLN2, EGLN3, EGR1, EGR2, EGR3, EHBP1,
EHBP1L1, EHD1, EHD2, EHD3, EHD4, EHF, EHHADH, EHMT1, EI24, EID3, EIF1, EIF1AD, EIF1AX, EIF1AY, EIF1B, EIF2A, EIF2AK1, EIF2AK2, EIF2AK3, EIF2AK4, EIF2B1, EIF2B2, EIF2B3, EIF2B4, EIF2B5,
EIF2S1, EIF2S2, EIF2S3, EIF2S3B, EIF3A, EIF3B, EIF3C, EIF3D, EIF3E, EIF3F, EIF3G, EIF3H, EIF3I, EIF3J, EIF3K, EIF3L, EIF3M, EIF4A1, EIF4A2, EIF4A3, EIF4B, EIF4E, EIF4E2, EIF4E3, EIF4EBP1,
EIF4EBP2, EIF4EBP3, EIF4ENIF1, EIF4G1, EIF4G2, EIF4G3, EIF5, EIF5A, EIF5A2, EIF5AL1, EIF5B, EIF6, ELAC1, ELAC2, ELANE, ELAPOR1, ELAPOR2, ELAVL1, ELAVL2, ELAVL3, ELAVL4, ELF1, ELF2, ELF3, ELF5,
ELFN1, ELFN2, ELK1, ELK3, ELK4, ELL, ELL2, ELMO1, ELMO2, ELMO3, ELMOD1, ELMOD2, ELMOD3, ELOA, ELOA2, ELOB, ELOC, ELOF1, ELOVL1, ELOVL2, ELOVL3, ELOVL4, ELOVL5, ELOVL6, ELOVL7,
ELP1, ELP2, ELP3, ELP4, ELP5, ELP6, ELSPBP1, EMB, EMC1, EMC10, EMC2, EMC3, EMC4, EMC6, EMC7, EMC8, EMC9, EMCN, EMD, EME1, EME2, EMID1, EMILIN1, EMILIN2, EMILIN3,
EML1, EML2, EML3, EML4, EML5, EML6, EMP1, EMP2, EMP3, EMSY, EMX1, EMX2, EN2, ENAH, ENC1, ENDOG, ENDOU, ENDOV, ENG, ENGASE, ENHO, ENKD1, ENKUR, ENO1, ENO2,
ENO3, ENOPH1, ENOSF1, ENOX1, ENOX2, ENPEP, ENPP1, ENPP2, ENPP3, ENPP4, ENPP6, ENPP7, ENSA, ENTPD1, ENTPD2, ENTPD3, ENTPD4, ENTPD5, ENTPD6, ENTPD7, ENTPD8, ENTR1, ENTREP1, ENTREP2, ENTREP3,
ENY2, EOGT, EOMES, EP300, EP400, EPAS1, EPB41, EPB41L1, EPB41L2, EPB41L3, EPB41L5, EPB42, EPC1, EPC2, EPCAM, EPDR1, EPG5, EPHA1, EPHA10, EPHA2, EPHA4, EPHA5, EPHA6, EPHA7, EPHA8,
EPHB1, EPHB2, EPHB3, EPHB4, EPHB6, EPHX1, EPHX2, EPHX3, EPHX4, EPM2A, EPM2AIP1, EPN1, EPN2, EPN3, EPO, EPOR, EPPIN, EPPIN-WFDC6, EPPK1, EPRS1, EPS15, EPS15L1, EPS8, EPS8L2, EPS8L3,
EPX, EPYC, EQTN, ERAL1, ERAP1, ERAP2, ERAS, ERBB2, ERBB3, ERBB4, ERBIN, ERC1, ERC2, ERCC1, ERCC2, ERCC3, ERCC4, ERCC5, ERCC6L, ERCC6L2, ERCC8, ERF, ERFE, ERG, ERG28,
ERGIC1, ERGIC2, ERGIC3, ERH, ERI1, ERI2, ERI3, ERLEC1, ERLIN1, ERLIN2, ERLN, ERMAP, ERMARD, ERMN, ERMP1, ERN1, ERO1A, ERO1B, ERP27, ERP29, ERP44, ERRFI1, ERVFRD-1, ERVMER34-1, ERVW-1,
ESAM, ESCO1, ESCO2, ESD, ESF1, ESM1, ESPL1, ESPN, ESR1, ESR2, ESRP1, ESRP2, ESRRA, ESRRB, ESRRG, ESS2, ESX1, ESYT1, ESYT2, ESYT3, ETAA1, ETF1, ETFA, ETFB, ETFBKMT,
ETFDH, ETFRF1, ETHE1, ETNK1, ETNK2, ETNPPL, ETS1, ETS2, ETV1, ETV2, ETV3, ETV3L, ETV4, ETV5, ETV6, ETV7, EVA1A, EVA1B, EVA1C, EVC, EVC2, EVI2A, EVI2B, EVI5, EVI5L,
EVL, EVPL, EWSR1, EXD1, EXD2, EXD3, EXO1, EXO5, EXOC1, EXOC2, EXOC3, EXOC3-AS1, EXOC3L1, EXOC3L2, EXOC3L4, EXOC4, EXOC5, EXOC6, EXOC6B, EXOC7, EXOC8, EXOG, EXOSC1, EXOSC10, EXOSC2,
EXOSC3, EXOSC4, EXOSC6, EXOSC7, EXOSC8, EXOSC9, EXPH5, EXT1, EXT2, EXTL1, EXTL2, EXTL3, EYA1, EYA2, EYA3, EYA4, EZH1, EZH2, EZHIP, EZR, F10, F11, F11R, F12, F13A1,
F13B, F2, F2R, F2RL1, F2RL2, F2RL3, F3, F5, F5H8K0_HUMAN, F7, F8, F8A3, F8WBD0_HUMAN, F8WCA3_HUMAN, F9, FA2H, FAABTP, FAAH, FAAH2, FAAP100, FAAP20, FAAP24, FABP1, FABP2, FABP3,
FABP4, FABP5, FABP6, FABP7, FADD, FADS1, FADS2, FADS3, FADS6, FAF1, FAF2, FAH, FAHD1, FAHD2A, FAHD2B, FAIM, FAIM2, FAM107A, FAM107B, FAM110A, FAM110B, FAM111A, FAM114A1, FAM114A2, FAM120A,
FAM120B, FAM120C, FAM131A, FAM131B, FAM133B, FAM13A, FAM13B, FAM151A, FAM156A, FAM156B, FAM161A, FAM162A, FAM162B, FAM163A, FAM168B, FAM169A, FAM170A, FAM171A1, FAM171B, FAM174A, FAM174B, FAM174C, FAM180B, FAM184A, FAM185A,
FAM186B, FAM187B, FAM193B, FAM194C, FAM209A, FAM209B, FAM20A, FAM20B, FAM20C, FAM220A, FAM222B, FAM234A, FAM234B, FAM241A, FAM241B, FAM24B, FAM32A, FAM3A, FAM3B, FAM3C, FAM3D, FAM50A, FAM50B, FAM53A, FAM76A,
FAM76B, FAM81B, FAM86B1, FAM86C1P, FAM89B, FAM8A1, FAM90A1, FAM9B, FAM9C, FAN1, FANCA, FANCB, FANCC, FANCD2, FANCE, FANCF, FANCG, FANCI, FANCL, FANCM, FANK1, FAP, FAR1, FAR2, FARP1,
FARP2, FARS2, FARSA, FARSB, FAS, FASLG, FASN, FASTK, FASTKD1, FASTKD2, FASTKD3, FASTKD4, FASTKD5, FAT1, FAT2, FAT3, FAT4, FATE1, FAU, FAXC, FAXDC2, FBF1, FBH1, FBL, FBLIM1,
FBLN1, FBLN2, FBLN5, FBLN7, FBN1, FBN2, FBN3, FBP1, FBP2, FBRSL1, FBXL12, FBXL14, FBXL15, FBXL16, FBXL19, FBXL2, FBXL20, FBXL22, FBXL3, FBXL4, FBXL5, FBXL6, FBXL7, FBXO11, FBXO15,
FBXO17, FBXO2, FBXO21, FBXO22, FBXO24, FBXO25, FBXO27, FBXO3, FBXO30, FBXO31, FBXO32, FBXO33, FBXO34, FBXO38, FBXO39, FBXO4, FBXO40, FBXO44, FBXO5, FBXO6, FBXO7, FBXO8, FBXO9, FBXW11, FBXW2,
FBXW4, FBXW5, FBXW7, FBXW8, FBXW9, FCAMR, FCER1A, FCER1G, FCER2, FCGBP, FCGR1BP, FCGR2A, FCGR2B, FCGR3A, FCGR3B, FCGRT, FCHO1, FCHO2, FCMR, FCN1, FCN2, FCN3, FCRL1, FCRL2, FCRL3,
FCRL4, FCRL5, FCRL6, FCRLA, FCRLB, FCSK, FDCSP, FDFT1, FDPS, FDX1, FDX2, FDXACB1, FDXR, FECH, FEM1A, FEM1B, FEM1C, FEN1, FER, FER1L6, FERMT1, FERMT2, FERMT3, FERRY3, FES,
FETUB, FEV, FEZ1, FEZ2, FEZF1, FEZF2, FFAR3, FGA, FGB, FGD1, FGD2, FGD3, FGD4, FGD5, FGD6, FGF1, FGF10, FGF11, FGF12, FGF13, FGF14, FGF17, FGF18, FGF19, FGF2,
FGF20, FGF21, FGF22, FGF3, FGF5, FGF7, FGF8, FGF9, FGFBP1, FGFBP2, FGFBP3, FGFR1, FGFR1OP2, FGFR2, FGFR3, FGFR4, FGFRL1, FGG, FGGY, FGL1, FGL2, FGR, FH, FHIP1B, FHIT,
FHL1, FHL2, FHL3, FHL5, FHOD1, FHOD3, FIBCD1, FIBIN, FIBP, FICD, FIG4, FIGLA, FIGN, FIGNL1, FILIP1, FILIP1L, FIMP1, FIP1L1, FIS1, FITM1, FITM2, FIZ1, FJX1, FKBP10, FKBP11,
FKBP14, FKBP15, FKBP1A, FKBP1B, FKBP2, FKBP3, FKBP4, FKBP5, FKBP7, FKBP8, FKBP9, FKBPL, FKRP, FKTN, FLACC1, FLAD1, FLCN, FLG, FLG2, FLI1, FLII, FLNA, FLNB, FLNC, FLOT2,
FLRT1, FLRT2, FLRT3, FLT1, FLT3, FLT3LG, FLT4, FLVCR1, FLVCR2, FLYWCH1, FLYWCH2, FMC1, FMN1, FMN2, FMNL1, FMNL2, FMNL3, FMO1, FMO2, FMO3, FMO4, FMO5, FMOD, FMR1, FMR1NB,
FN1, FN3K, FN3KRP, FNBP1, FNBP1L, FNBP4, FNDC1, FNDC11, FNDC3A, FNDC3B, FNDC4, FNDC5, FNDC7, FNDC8, FNDC9, FNIP1, FNIP2, FNTA, FNTB, FOCAD, FOLH1, FOLR1, FOLR2, FOLR3, FOS,
FOSB, FOSL1, FOSL2, FOXA1, FOXA2, FOXA3, FOXB1, FOXD4, FOXD4L1, FOXE1, FOXE3, FOXF1, FOXF2, FOXG1, FOXI1, FOXI2, FOXJ1, FOXJ2, FOXJ3, FOXK1, FOXK2, FOXL2, FOXM1, FOXN1, FOXN2,
FOXN3, FOXN4, FOXO1, FOXO3, FOXO4, FOXP1, FOXP2, FOXP4, FOXQ1, FOXR1, FOXR2, FOXRED1, FOXRED2, FOXS1, FPGS, FPGT, FPGT-TNNI3K, FPR1, FPR2, FPR3, FRA10AC1, FRAS1, FRAT1, FRAT2, FREM1,
FREM2, FRK, FRMD1, FRMD3, FRMD4A, FRMD4B, FRMD5, FRMD6, FRMD8, FRMPD1, FRMPD2, FRMPD3, FRMPD4, FRS2, FRS3, FRY, FRYL, FRZB, FSAF1, FSBP, FSCB, FSCN1, FSCN3, FSD1, FSHR,
FST, FSTL1, FSTL3, FSTL4, FSTL5, FTCD, FTH1, FTHL17, FTL, FTMT, FTO, FTSJ1, FTSJ3, FUBP1, FUBP3, FUCA1, FUCA2, FUNDC1, FUNDC2, FUOM, FURIN, FUS, FUT1, FUT3, FUT4,
FUT5, FUT6, FUT7, FUT8, FUT9, FUZ, FXN, FXR1, FXR2, FXYD1, FXYD2, FXYD3, FXYD4, FXYD5, FXYD6, FXYD7, FYB1, FYCO1, FYN, FYRD1, FYTTD1, FZD1, FZD10, FZD2, FZD3,
FZD4, FZD5, FZD6, FZD7, FZR1, G0S2, G2E3, G3BP1, G3BP2, G6PC1, G6PC2, G6PC3, G6PD, GAA, GAB1, GAB2, GAB3, GABARAP, GABARAPL1, GABARAPL2, GABBR2, GABPB1, GABPB2, GABRA1, GABRA2,
GABRA3, GABRA4, GABRA5, GABRA6, GABRB1, GABRB2, GABRB3, GABRD, GABRE, GABRG1, GABRG2, GABRG3, GABRP, GABRR1, GABRR2, GAD1, GAD2, GADD45A, GADD45B, GADD45G, GADD45GIP1, GADL1, GAGE2D, GAK, GAL,
GAL3ST1, GAL3ST2, GAL3ST3, GAL3ST4, GALC, GALE, GALK1, GALK2, GALM, GALNS, GALNT1, GALNT10, GALNT11, GALNT12, GALNT13, GALNT14, GALNT15, GALNT16, GALNT17, GALNT18, GALNT2, GALNT3, GALNT4, GALNT5, GALNT6,
GALNT7, GALNT8, GALNT9, GALNTL5, GALNTL6, GALR1, GALR2, GALR3, GALT, GAMT, GAN, GANAB, GANC, GAP43, GAPDH, GAPDHS, GAPT, GAPVD1, GAR1, GAREM1, GAREM2, GARIN2, GARIN3, GARIN4, GARNL3,
GARS1, GART, GAS1, GAS2, GAS2L1, GAS2L3, GAS6, GAS7, GASK1A, GASK1B, GAST, GATA1, GATA2, GATA3, GATA4, GATA6, GATAD1, GATAD2A, GATAD2B, GATB, GATC, GATD1, GATD3, GATM, GBA1,
GBA2, GBE1, GBF1, GBGT1, GBP1, GBP2, GBP3, GBP4, GBP5, GBP6, GBP7, GBX2, GC, GCA, GCAT, GCC1, GCC2, GCDH, GCFC2, GCG, GCGR, GCH1, GCHFR, GCK, GCKR,
GCLC, GCLM, GCM1, GCM2, GCN1, GCNA, GCNT1, GCNT2, GCNT3, GCNT7, GCSH, GDA, GDAP1, GDAP2, GDE1, GDF11, GDF15, GDF3, GDF5, GDF5-AS1, GDF6, GDF7, GDI1, GDI2, GDNF,
GDPD1, GDPD2, GDPD3, GDPD5, GDPGP1, GEM, GEMIN2, GEMIN4, GEMIN5, GEMIN6, GEMIN7, GEMIN8, GEN1, GET1, GET3, GET4, GFAP, GFER, GFI1, GFI1B, GFM1, GFM2, GFOD1, GFOD2, GFPT1,
GFPT2, GFRA1, GFRA2, GFRA3, GFRA4, GFUS, GGA1, GGA2, GGA3, GGACT, GGCT, GGCX, GGH, GGN, GGNBP2, GGPS1, GGT1, GGT2P, GGT5, GGT6, GGT7, GGTLC1, GGTLC2, GH1, GH2,
GHDC, GHITM, GHR, GHRHR, GHRL, GHSR, GID8, GIGYF1, GIGYF2, GIMAP1, GIMAP2, GIMAP4, GIMAP5, GIMAP6, GIMAP7, GIMAP8, GIN1, GINM1, GINS1, GINS2, GINS3, GINS4, GIPC1, GIPC2, GIPR,
GIT1, GIT2, GJA1, GJA3, GJA4, GJA5, GJA9, GJB1, GJB2, GJB3, GJB4, GJB5, GJB6, GJB7, GJC1, GJC2, GJC3, GJD3, GK, GK2, GK5, GKAP1, GKN1, GKN2, GLA,
GLB1, GLB1L, GLB1L2, GLB1L3, GLCCI1, GLCE, GLDC, GLDN, GLE1, GLG1, GLI1, GLI3, GLI4, GLIPR1, GLIPR1L1, GLIPR1L2, GLIPR2, GLIS1, GLIS2, GLIS3, GLMN, GLMP, GLO1, GLOD4, GLP1R,
GLP2R, GLRA2, GLRA3, GLRB, GLRX, GLRX2, GLRX3, GLRX5, GLS, GLS2, GLT1D1, GLT8D1, GLT8D2, GLTP, GLTPD2, GLUD1, GLUD2, GLUL, GLYAT, GLYATL1, GLYATL2, GLYCTK, GLYR1, GM2A, GMCL1,
GMDS, GMEB1, GMEB2, GMFB, GMFG, GMIP, GML, GMNN, GMPPA, GMPPB, GMPR, GMPR2, GMPS, GNA11, GNA12, GNA13, GNA14, GNA15, GNAI1, GNAI2, GNAI3, GNAL, GNAO1, GNAQ, GNAS,
GNAT1, GNAT2, GNAZ, GNB1, GNB1L, GNB2, GNB3, GNB4, GNB5, GNE, GNG10, GNG11, GNG12, GNG13, GNG2, GNG3, GNG4, GNG5, GNG7, GNGT1, GNGT2, GNL2, GNL3, GNL3L, GNLY,
GNMT, GNPAT, GNPDA1, GNPDA2, GNPNAT1, GNPTAB, GNPTG, GNRH1, GNRHR, GNRHR2, GNS, GOLGA1, GOLGA2, GOLGA3, GOLGA4, GOLGA5, GOLGA6A, GOLGA7, GOLGA7B, GOLGA8A, GOLGA8B, GOLGA8F, GOLGA8G, GOLGB1, GOLIM4,
GOLM1, GOLM2, GOLPH3, GOLPH3L, GOLT1B, GON4L, GOPC, GORAB, GORASP1, GORASP2, GOSR1, GOSR2, GOT1, GOT1L1, GOT2, GP1BA, GP1BB, GP2, GP5, GP9, GPA33, GPAA1, GPAM, GPAT2, GPAT3,
GPAT4, GPATCH1, GPATCH11, GPATCH2, GPATCH3, GPATCH4, GPATCH8, GPBAR1, GPBP1, GPBP1L1, GPC1, GPC2, GPC3, GPC4, GPC5, GPC6, GPCPD1, GPD1, GPD1L, GPD2, GPER1, GPHA2, GPHN, GPI, GPIHBP1,
GPKOW, GPLD1, GPM6A, GPM6B, GPN1, GPN2, GPN3, GPNMB, GPR107, GPR108, GPR12, GPR132, GPR135, GPR137, GPR137B, GPR139, GPR143, GPR146, GPR148, GPR15, GPR152, GPR153, GPR155, GPR156, GPR157,
GPR158, GPR160, GPR161, GPR162, GPR17, GPR171, GPR173, GPR174, GPR176, GPR179, GPR18, GPR180, GPR183, GPR20, GPR21, GPR25, GPR26, GPR27, GPR3, GPR31, GPR34, GPR35, GPR37, GPR37L1, GPR39,
GPR4, GPR50, GPR55, GPR6, GPR61, GPR62, GPR63, GPR65, GPR68, GPR75, GPR82, GPR83, GPR84, GPR85, GPR87, GPR88, GPRASP1, GPRASP2, GPRASP3, GPRC5A, GPRC5B, GPRC5C, GPRC5D, GPRC6A, GPRIN1,
GPS1, GPS2, GPSM1, GPSM2, GPSM3, GPT, GPT2, GPX1, GPX2, GPX3, GPX4, GPX5, GPX7, GPX8, GRAMD1A, GRAMD1B, GRAMD1C, GRAMD2A, GRAMD2B, GRAMD4, GRAP, GRAP2, GRB10, GRB14, GRB2,
GRB7, GREB1, GREB1L, GREM1, GREM2, GRHL1, GRHL2, GRHL3, GRHPR, GRIA1, GRIA2, GRIA3, GRIA4, GRID1, GRID2, GRID2IP, GRIK1, GRIK2, GRIK3, GRIK4, GRIK5, GRIN1, GRIN2A, GRIN2B, GRIN2C,
GRIN2D, GRIN3A, GRINA, GRIP1, GRIPAP1, GRK1, GRK2, GRK3, GRK4, GRK5, GRK6, GRK7, GRM1, GRM2, GRM3, GRM4, GRM5, GRM7, GRM8, GRN, GRP, GRPEL1, GRPEL2, GRPR, GRSF1,
GRTP1, GRWD1, GSAP, GSC, GSDMA, GSDMB, GSDMC, GSDMD, GSDME, GSG1, GSG1L, GSK3A, GSK3B, GSKIP, GSN, GSPT1, GSPT2, GSR, GSS, GSTA1, GSTA2, GSTA3, GSTA4, GSTCD, GSTK1,
GSTM1, GSTM2, GSTM3, GSTM4, GSTM5, GSTO1, GSTO2, GSTP1, GSTT1, GSTT2, GSTT2B, GSTZ1, GSX1, GSX2, GTF2A1, GTF2A1L, GTF2A2, GTF2B, GTF2E2, GTF2F1, GTF2F2, GTF2H1, GTF2H2, GTF2H2C, GTF2H3,
GTF2H5, GTF2I, GTF2IRD2, GTF2IRD2B, GTF3A, GTF3C1, GTF3C2, GTF3C3, GTF3C4, GTF3C5, GTF3C6, GTPBP1, GTPBP10, GTPBP2, GTPBP3, GTPBP4, GTPBP6, GTPBP8, GTSE1, GTSF1, GTSF1L, GUCA1A, GUCA1C, GUCA2A, GUCA2B,
GUCY1A1, GUCY1B1, GUCY2C, GUCY2D, GUCY2F, GUF1, GUK1, GULP1, GUSB, GXYLT1, GYG1, GYG2, GYPA, GYPB, GYPC, GYPE, GYS1, GYS2, GZF1, GZMA, GZMB, GZMH, GZMK, GZMM, H0Y2Z6_HUMAN,
H0YGG7_HUMAN, H0YN99_HUMAN, H0YNI0_HUMAN, H1-0, H1-1, H1-10, H1-2, H1-3, H1-4, H1-5, H1-7, H1-8, H2AC1, H2AC11, H2AC12, H2AC13, H2AC15, H2AC16, H2AC17, H2AC18, H2AC20, H2AC25, H2AC4, H2AC6, H2AC7,
H2AC8, H2AJ, H2AX, H2AZ1, H2AZ2, H2BC1, H2BC10, H2BC11, H2BC12, H2BC13, H2BC14, H2BC15, H2BC18, H2BC26, H2BC4, H2BC5, H2BC6, H2BC7, H2BC8, H2BC9, H2BW1, H3-3A, H3-3B, H3-4, H3-5,
H3BM72_HUMAN, H3BML4_HUMAN, H3BMM0_HUMAN, H3BN98_HUMAN, H3BPM9_HUMAN, H3BPX4_HUMAN, H3BQ75_HUMAN, H3BT92_HUMAN, H3C1, H3C10, H3C11, H3C12, H3C2, H3C3, H3C4, H3C6, H3C7, H3C8, H4C1, H4C11, H4C12, H4C13, H4C14, H4C15, H4C16,
H4C2, H4C3, H4C4, H4C5, H4C6, H4C8, H4C9, H6PD, H7BYR5_HUMAN, HAAO, HABP2, HABP4, HACD1, HACD2, HACD3, HACD4, HACE1, HACL1, HACL2, HADH, HADHA, HADHB, HAGH, HAGHL, HAL,
HAMP, HAND1, HAND2, HAO1, HAO2, HAP1, HAPLN1, HAPLN2, HAPLN3, HARBI1, HARS1, HARS2, HAS1, HAS2, HAS3, HASPIN, HAT1, HAUS1, HAUS2, HAUS3, HAUS4, HAUS5, HAUS6, HAUS7, HAUS8,
HAVCR1, HAVCR2, HAX1, HBA1, HBA2, HBB, HBD, HBE1, HBEGF, HBG1, HBG2, HBM, HBP1, HBQ1, HBS1L, HBZ, HCAR1, HCAR2, HCAR3, HCCS, HCFC1, HCFC1R1, HCFC2, HCK, HCLS1,
HCN1, HCN2, HCN3, HCN4, HCRTR1, HCST, HDAC1, HDAC10, HDAC11, HDAC2, HDAC3, HDAC4, HDAC5, HDAC6, HDAC7, HDAC8, HDAC9, HDDC2, HDDC3, HDGF, HDGFL2, HDHD2, HDHD3, HDHD5, HDLBP,
HDX, HEATR1, HEATR5B, HEATR6, HEATR9, HEBP1, HEBP2, HECA, HECTD1, HECTD2, HECTD3, HECTD4, HECW1, HECW2, HEG1, HELB, HELLS, HELQ, HELZ, HELZ2, HEMGN, HEMK1, HEMK2, HENMT1, HEPACAM,
HEPACAM2, HEPH, HEPN1, HERC1, HERC3, HERC4, HERC5, HERC6, HERPUD1, HERPUD2, HES1, HES2, HES4, HES6, HEXA, HEXB, HEXD, HEXIM1, HEXIM2, HEY1, HEY2, HEYL, HFE, HFM1, HGD,
HGF, HGFAC, HGS, HGSNAT, HHAT, HHATL, HHEX, HHIP, HHIPL1, HHIPL2, HHLA2, HIBADH, HIBCH, HIC1, HIC2, HID1, HIF1A, HIF1AN, HIF3A, HIGD1A, HIGD1B, HIGD2A, HIGD2B, HIKESHI, HILPDA,
HINFP, HINT1, HINT2, HINT3, HIP1R, HIPK1, HIPK2, HIPK4, HIRA, HIRIP3, HIVEP1, HIVEP2, HIVEP3, HK1, HK2, HK3, HKDC1, HLA-A, HLA-B, HLA-C, HLA-DRB1, HLA-DRB5, HLA-G, HLCS, HLF,
HLTF, HLX, HM13, HMBOX1, HMCES, HMCN2, HMG20A, HMG20B, HMGA1, HMGA2, HMGB1, HMGB2, HMGB3, HMGB4, HMGCL, HMGCLL1, HMGCR, HMGCS1, HMGCS2, HMGN1, HMGN2, HMGN3, HMGN4, HMGN5, HMGXB3,
HMGXB4, HMMR, HMOX1, HMOX2, HMX1, HMX2, HNF1A, HNF1B, HNF4A, HNF4G, HNMT, HNRNPA0, HNRNPA1, HNRNPA1L2, HNRNPA2B1, HNRNPA3, HNRNPAB, HNRNPC, HNRNPD, HNRNPDL, HNRNPF, HNRNPH1, HNRNPH2, HNRNPH3, HNRNPK,
HNRNPL, HNRNPLL, HNRNPM, HNRNPR, HNRNPU, HNRNPUL1, HOGA1, HOMER1, HOMER2, HOMER3, HOMEZ, HOOK1, HOOK2, HOOK3, HOPX, HORMAD1, HORMAD2, HOXA1, HOXA10, HOXA11, HOXA3, HOXA5, HOXA7, HOXA9, HOXB13,
HOXB2, HOXB3, HOXB4, HOXB5, HOXB6, HOXB7, HOXB8, HOXB9, HOXC10, HOXC11, HOXC13, HOXC6, HOXC8, HOXC9, HOXD1, HOXD10, HOXD3, HOXD4, HOXD8, HOXD9, HP, HP1BP3, HPCA, HPCAL1, HPCAL4,
HPD, HPDL, HPF1, HPGD, HPGDS, HPN, HPRT1, HPS1, HPS3, HPS4, HPS5, HPS6, HPSE, HPSE2, HPX, HR, HRAS, HRC, HRG, HRH1, HRH2, HRH3, HRH4, HRNR, HS1BP3,
HS2ST1, HS3ST1, HS3ST2, HS3ST3A1, HS3ST3B1, HS3ST4, HS3ST5, HS6ST1, HS6ST2, HS6ST3, HSBP1, HSCB, HSD11B1, HSD11B1L, HSD11B2, HSD17B1, HSD17B10, HSD17B11, HSD17B12, HSD17B13, HSD17B14, HSD17B2, HSD17B3, HSD17B4, HSD17B6,
HSD17B7, HSD3B1, HSD3B2, HSD3B7, HSDL1, HSDL2, HSF1, HSF2, HSF2BP, HSF4, HSF5, HSFX1, HSFX2, HSFY1, HSFY2, HSH2D, HSP90AA1, HSP90AB1, HSP90B1, HSPA12A, HSPA12B, HSPA13, HSPA14, HSPA2, HSPA4,
HSPA4L, HSPA5, HSPA6, HSPA8, HSPA9, HSPB1, HSPB2-C11orf52, HSPB3, HSPB6, HSPB7, HSPB8, HSPB9, HSPBAP1, HSPBP1, HSPD1, HSPE1, HSPG2, HSPH1, HTATIP2, HTATSF1, HTN1, HTN3, HTR1A, HTR1B, HTR1D,
HTR1E, HTR1F, HTR2A, HTR2B, HTR2C, HTR3A, HTR3B, HTR3C, HTR4, HTR5A, HTR6, HTR7, HTRA1, HTRA2, HTRA3, HTRA4, HTT, HUS1, HUS1B, HUWE1, HVCN1, HYAL2, HYAL4, HYCC1, HYCC2,
HYDIN, HYI, HYKK, HYLS1, HYOU1, HYPK, I3L0E3_HUMAN, I3L0M8_HUMAN, I3L1I5_HUMAN, I6L893_HUMAN, IAH1, IAPP, IARS1, IARS2, IBA57, IBTK, ICA1, ICAM1, ICAM2, ICAM3, ICAM4, ICAM5, ICE1, ICE2, ICMT,
ICOS, ICOSLG, ID1, ID2, ID3, ID4, IDE, IDH1, IDH2, IDH3A, IDH3B, IDH3G, IDI1, IDI2, IDNK, IDO1, IDO2, IDS, IDUA, IER2, IER3, IER3IP1, IFFO1, IFFO2, IFI16,
IFI27, IFI27L1, IFI27L2, IFI30, IFI35, IFI44, IFI44L, IFI6, IFIH1, IFIT1, IFIT3, IFIT5, IFITM1, IFITM10, IFITM2, IFITM3, IFNA1, IFNA13, IFNA17, IFNA2, IFNA21, IFNA4, IFNA5, IFNA7, IFNAR1,
IFNAR2, IFNG, IFNGR1, IFNGR2, IFNL2, IFNL3, IFNLR1, IFNW1, IFRD1, IFRD2, IFT122, IFT140, IFT172, IFT20, IFT22, IFT25, IFT27, IFT38, IFT43, IFT46, IFT54, IFT56, IFT57, IFT70A, IFT70B,
IFT74, IFT80, IFT81, IFT88, IGBP1, IGDCC3, IGDCC4, IGF1, IGF1R, IGF2, IGF2BP2, IGF2BP3, IGF2R, IGFALS, IGFBP1, IGFBP2, IGFBP3, IGFBP4, IGFBP5, IGFBP6, IGFBP7, IGFBPL1, IGFLR1, IGFN1, IGHMBP2,
IGLL1, IGSF1, IGSF10, IGSF11, IGSF21, IGSF3, IGSF6, IGSF8, IGSF9, IGSF9B, IHH, IHO1, IK, IKBIP, IKBKB, IKBKG, IKZF1, IKZF2, IKZF3, IKZF4, IKZF5, IL10, IL10RA, IL10RB, IL11,
IL11RA, IL12B, IL12RB1, IL12RB2, IL13, IL13RA1, IL13RA2, IL15, IL15RA, IL16, IL17A, IL17C, IL17D, IL17F, IL17RA, IL17RB, IL17RC, IL17RD, IL17RE, IL18, IL18BP, IL18R1, IL18RAP, IL1A, IL1B,
IL1R1, IL1R2, IL1RAP, IL1RAPL1, IL1RAPL2, IL1RN, IL2, IL20, IL20RA, IL20RB, IL21R, IL22, IL22RA1, IL22RA2, IL23A, IL23R, IL24, IL25, IL27, IL27RA, IL2RB, IL2RG, IL31, IL32, IL33,
IL33R, IL34, IL36A, IL36B, IL36G, IL36RN, IL37, IL38, IL3RA, IL4, IL4I1, IL4R, IL5RA, IL6, IL6R, IL6ST, IL7, IL7R, IL9, ILDR1, ILF2, ILF3, ILK, ILKAP, ILRUN,
IMMP1L, IMMP2L, IMMT, IMP3, IMP4, IMPA1, IMPA2, IMPACT, IMPDH1, IMPDH2, IMPG1, INA, INCA1, INCENP, INF2, ING1, ING2, ING3, ING4, ING5, INHA, INHBA, INHBB, INHBC, INHBE,
INIP, INKA1, INMT, INO80, INO80B, INO80C, INO80Cp, INO80D, INO80E, INPP1, INPP4A, INPP4B, INPP5A, INPP5B, INPP5D, INPP5E, INPP5F, INPP5J, INPP5K, INPPL1, INS, INSC, INSIG1, INSIG2, INSL3,
INSL4, INSL5, INSL6, INSM2, INSR, INSRR, INTS1, INTS10, INTS11, INTS12, INTS13, INTS2, INTS3, INTS4, INTS5, INTS6, INTS7, INTS8, INTS9, INTU, INVS, IP6K1, IP6K2, IP6K3, IPCEF1,
IPMK, IPO11, IPO13, IPO4, IPO5, IPO7, IPO8, IPO9, IPPK, IQCB1, IQCE, IQCN, IQGAP1, IQGAP2, IQGAP3, IQSEC1, IQSEC2, IQSEC3, IQUB, IRAG1, IRAG2, IRAK1, IRAK1BP1, IRAK2, IRAK3,
IRAK4, IREB2, IRF1, IRF2, IRF2BP1, IRF2BP2, IRF2BPL, IRF3, IRF4, IRF5, IRF6, IRF7, IRF8, IRF9, IRGC, IRGQ, IRS1, IRS2, IRS4, IRX1, IRX2, IRX2-DT, IRX3, IRX4, IRX6,
ISCA1, ISCA2, ISCU, ISG15, ISG20, ISG20L2, ISL1, ISL2, ISLR, ISLR2, ISM1, ISM2, ISOC1, ISOC2, IST1, ISY1, ISY1-RAB43, ISYNA1, ITCH, ITFG1, ITFG2, ITGA1, ITGA11, ITGA2, ITGA2B,
ITGA3, ITGA4, ITGA5, ITGA6, ITGA7, ITGA9, ITGAD, ITGAE, ITGAL, ITGAM, ITGAV, ITGAX, ITGB1, ITGB1BP1, ITGB1BP2, ITGB2, ITGB3, ITGB3BP, ITGB4, ITGB5, ITGB6, ITGB7, ITGB8, ITGBL1, ITIH1,
ITIH2, ITIH3, ITIH4, ITIH5, ITK, ITLN1, ITLN2, ITM2A, ITM2B, ITM2C, ITPA, ITPK1, ITPKA, ITPKB, ITPKC, ITPR1, ITPR2, ITPR3, ITPRID2, ITPRIP, ITPRIPL1, ITPRIPL2, ITSN1, ITSN2, IVD,
IVL, IVNS1ABP, IWS1, IYD, IZUMO1, IZUMO2, IZUMO4, J3KTN4_HUMAN, J3QL51_HUMAN, JADE1, JADE2, JADE3, JAG1, JAG2, JAGN1, JAK1, JAK2, JAK3, JAKMIP1, JAKMIP2, JAKMIP3, JAM2, JAM3, JAML, JARID2,
JAZF1, JCAD, JCHAIN, JDP2, JHY, JKAMP, JMJD1C, JMJD6, JMJD7, JMJD8, JMY, JOSD1, JOSD2, JPH2, JPH3, JPH4, JPT1, JPT2, JRKL, JSRP1, JTB, JUN, JUNB, JUND, JUP,
KALRN, KANK1, KANK2, KANK4, KANSL1, KANSL1L, KANSL2, KANSL3, KARS1, KASH5, KAT14, KAT2A, KAT2B, KAT5, KAT6A, KAT6B, KAT7, KAT8, KATNA1, KATNAL1, KATNAL2, KATNB1, KATNBL1, KATNIP, KAZALD1,
KAZN, KBTBD8, KCMF1, KCNA1, KCNA10, KCNA2, KCNA3, KCNA4, KCNA5, KCNA6, KCNA7, KCNAB1, KCNAB2, KCNAB3, KCNB1, KCNB2, KCNC2, KCNC3, KCNC4, KCND1, KCND2, KCND3, KCNE1, KCNE2, KCNE3,
KCNE4, KCNE5, KCNF1, KCNG1, KCNG3, KCNG4, KCNH1, KCNH2, KCNH3, KCNH4, KCNH5, KCNH6, KCNH7, KCNH8, KCNIP1, KCNIP2, KCNIP3, KCNIP4, KCNJ1, KCNJ10, KCNJ11, KCNJ12, KCNJ13, KCNJ14, KCNJ15,
KCNJ16, KCNJ2, KCNJ3, KCNJ4, KCNJ5, KCNJ5-AS1, KCNJ6, KCNJ8, KCNK1, KCNK10, KCNK12, KCNK13, KCNK15, KCNK16, KCNK17, KCNK18, KCNK2, KCNK3, KCNK4, KCNK5, KCNK6, KCNK7, KCNK9, KCNMA1, KCNMB1,
KCNMB2, KCNMB3, KCNMB4, KCNN2, KCNN3, KCNN4, KCNQ1, KCNQ2, KCNQ3, KCNQ4, KCNQ5, KCNRG, KCNS1, KCNS2, KCNS3, KCNT1, KCNT2, KCNV1, KCNV2, KCTD1, KCTD10, KCTD12, KCTD13, KCTD14, KCTD15,
KCTD16, KCTD17, KCTD18, KCTD19, KCTD2, KCTD20, KCTD21, KCTD3, KCTD4, KCTD5, KCTD6, KCTD7, KCTD8, KCTD9, KDELR1, KDELR2, KDELR3, KDF1, KDM1A, KDM1B, KDM2A, KDM2B, KDM3A, KDM3B, KDM4A,
KDM4B, KDM4C, KDM4D, KDM5A, KDM5C, KDM5D, KDM6A, KDM6B, KDM7A, KDM8, KDR, KDSR, KEAP1, KEL, KERA, KGD4, KHDC1, KHDC3L, KHDC4, KHDRBS1, KHDRBS2, KHDRBS3, KHK, KHNYN, KHSRP,
KIAA0232, KIAA0319, KIAA0319L, KIAA0513, KIAA0586, KIAA0753, KIAA1191, KIAA1217, KIAA1549, KIAA1549L, KIAA1586, KIAA2013, KICS2, KIDINS220, KIF11, KIF12, KIF13A, KIF13B, KIF14, KIF15, KIF16B, KIF17, KIF18A, KIF18B, KIF19,
KIF1A, KIF1B, KIF1C, KIF20A, KIF20B, KIF21A, KIF21B, KIF22, KIF23, KIF24, KIF26A, KIF26B, KIF27, KIF2A, KIF2B, KIF2C, KIF3A, KIF3B, KIF3C, KIF4A, KIF5A, KIF5B, KIF6, KIF7, KIF9,
KIFAP3, KIFBP, KIFC2, KIFC3, KIN, KIR2DL1, KIR2DL3, KIR2DL4, KIR3DL1, KIR3DX1, KIRREL1, KIRREL2, KIRREL3, KISS1, KISS1R, KIT, KITLG, KL, KLB, KLC1, KLC2, KLC3, KLC4, KLF1, KLF10,
KLF11, KLF12, KLF13, KLF15, KLF16, KLF17, KLF2, KLF3, KLF4, KLF5, KLF6, KLF7, KLF8, KLF9, KLHDC1, KLHDC10, KLHDC2, KLHDC3, KLHDC7A, KLHDC8B, KLHL1, KLHL10, KLHL12, KLHL13, KLHL14,
KLHL15, KLHL2, KLHL20, KLHL21, KLHL22, KLHL24, KLHL25, KLHL27, KLHL3, KLHL31, KLHL34, KLHL36, KLHL4, KLHL40, KLHL41, KLHL42, KLHL5, KLHL6, KLHL7, KLHL8, KLHL9, KLK1, KLK10, KLK11, KLK13,
KLK14, KLK15, KLK2, KLK3, KLK5, KLK6, KLK7, KLK8, KLKB1, KLRC1, KLRC2, KLRC4, KLRD1, KLRF1, KLRG1, KLRG2, KLRK1, KMT2A, KMT2C, KMT2D, KMT2E, KMT5A, KMT5B, KMT5C, KNCN,
KNDC1, KNG1, KNL1, KNOP1, KNSTRN, KNTC1, KPLCE, KPNA1, KPNA2, KPNA3, KPNA4, KPNA5, KPNA6, KPNB1, KPTN, KRABD1, KRABD2, KRABD4, KRABD5, KRAS, KRCC1, KREMEN1, KREMEN2, KRI1, KRIT1,
KRR1, KRT1, KRT10, KRT10-AS1, KRT12, KRT13, KRT14, KRT15, KRT16, KRT17, KRT18, KRT19, KRT2, KRT20, KRT222, KRT23, KRT24, KRT3, KRT31, KRT32, KRT33A, KRT33B, KRT34, KRT35, KRT38,
KRT39, KRT4, KRT40, KRT5, KRT6A, KRT6B, KRT6C, KRT7, KRT71, KRT72, KRT73, KRT74, KRT75, KRT76, KRT78, KRT79, KRT8, KRT80, KRT81, KRT83, KRT84, KRT9, KRTAP1-1, KRTAP1-3, KRTAP1-5,
KRTAP10-1, KRTAP10-10, KRTAP10-11, KRTAP10-12, KRTAP10-2, KRTAP10-3, KRTAP10-4, KRTAP10-5, KRTAP10-6, KRTAP10-7, KRTAP10-8, KRTAP10-9, KRTAP11-1, KRTAP12-1, KRTAP12-2, KRTAP12-3, KRTAP12-4, KRTAP13-1, KRTAP13-2, KRTAP13-3, KRTAP13-4, KRTAP15-1, KRTAP17-1, KRTAP19-1, KRTAP19-2,
KRTAP19-3, KRTAP19-4, KRTAP19-5, KRTAP19-6, KRTAP19-7, KRTAP19-8, KRTAP2-1, KRTAP2-2, KRTAP2-3, KRTAP2-4, KRTAP20-1, KRTAP20-2, KRTAP20-3, KRTAP20-4, KRTAP21-1, KRTAP21-2, KRTAP21-3, KRTAP22-1, KRTAP22-2, KRTAP24-1, KRTAP25-1, KRTAP26-1, KRTAP27-1, KRTAP3-1, KRTAP3-2,
KRTAP3-3, KRTAP4-1, KRTAP4-11, KRTAP4-12, KRTAP4-2, KRTAP4-3, KRTAP4-4, KRTAP4-5, KRTAP4-6, KRTAP4-7, KRTAP4-8, KRTAP4-9, KRTAP5-1, KRTAP5-10, KRTAP5-11, KRTAP5-2, KRTAP5-3, KRTAP5-4, KRTAP5-5, KRTAP5-6, KRTAP5-7, KRTAP5-8, KRTAP5-9, KRTAP6-1, KRTAP6-2,
KRTAP6-3, KRTAP8-1, KRTAP9-2, KRTAP9-3, KRTAP9-4, KRTAP9-8, KRTAP9-9, KRTCAP2, KRTCAP3, KRTDAP, KSR1, KSR2, KTI12, KTN1, KXD1, KY, KYAT1, KYAT3, KYNU, L1CAM, L2HGDH, L3HYPDH, L3MBTL1, L3MBTL2, L3MBTL3,
L3MBTL4, LACRT, LACTB, LACTB2, LAD1, LAG3, LAGE3, LALBA, LAMA1, LAMA2, LAMA3, LAMA5, LAMB1, LAMB2, LAMB3, LAMB4, LAMC1, LAMC2, LAMC3, LAMP1, LAMP2, LAMP3, LAMP5, LAMTOR1, LAMTOR2,
LAMTOR3, LAMTOR4, LAMTOR5, LANCL1, LANCL2, LANCL3, LAP3, LAPTM4A, LAPTM4B, LAPTM5, LARGE1, LARGE2, LARP1, LARP1B, LARP4, LARP4B, LARP6, LARP7, LARS1, LARS2, LAS1L, LASP1, LAT, LATS1, LATS2,
LAX1, LAYN, LBH, LBP, LBR, LBX1, LCA5, LCAT, LCE2B, LCE3D, LCE6A, LCK, LCLAT1, LCMT1, LCMT2, LCN1, LCN15, LCN2, LCOR, LCORL, LCP1, LCP2, LDAF1, LDAH, LDB1,
LDB2, LDB3, LDHA, LDHAL6A, LDHAL6B, LDHB, LDHC, LDHD, LDLR, LDLRAD1, LDLRAD2, LDLRAD3, LDLRAD4, LDLRAP1, LDOC1, LEAP2, LECT2, LEF1, LEFTY1, LEFTY2, LEMD1, LEMD2, LEMD3, LEO1, LEP,
LEPR, LEPROT, LEPROTL1, LETM1, LETM2, LETMD1, LFNG, LGALS1, LGALS12, LGALS13, LGALS14, LGALS2, LGALS3, LGALS3BP, LGALS4, LGALS7, LGALS7B, LGALS8, LGALS9, LGALS9B, LGALS9C, LGALSL, LGI1, LGI2, LGI3,
LGI4, LGMN, LGR4, LGR5, LGR6, LGSN, LHB, LHCGR, LHFPL1, LHFPL2, LHFPL3, LHFPL5, LHFPL6, LHPP, LHX1, LHX2, LHX4, LHX6, LHX8, LHX9, LIAS, LIAT1, LIF, LIFR, LIG1,
LIG3, LIG4, LILRB1, LILRB2, LILRB3, LILRB4, LIM2, LIMA1, LIMCH1, LIMD1, LIMD2, LIME1, LIMK2, LIMS1, LIMS2, LIMS3, LIMS4, LIN28A, LIN37, LIN52, LIN54, LIN7A, LIN7B, LIN7C, LIN9,
LINC00862, LINC02691, LINC02903, LINC02905, LINC02912, LINC03122, LINGO1, LINGO2, LIPA, LIPC, LIPE, LIPF, LIPG, LIPH, LIPJ, LIPK, LIPM, LIPN, LIPT1, LITAF, LIX1, LLGL1, LLGL2, LLPH, LMAN1,
LMAN2, LMAN2L, LMBR1, LMBR1L, LMBRD1, LMBRD2, LMCD1, LMF1, LMF2, LMLN, LMNA, LMNB1, LMNB2, LMNTD1, LMNTD2, LMO1, LMO2, LMO3, LMO4, LMO7, LMOD1, LMOD2, LMOD3, LMTK1, LMTK2,
LMTK3, LNPEP, LNPK, LNX1, LNX2, LOC440335, LONP1, LONP2, LONRF1, LONRF2, LONRF3, LORICRIN, LOX, LOXHD1, LOXL1, LOXL2, LOXL3, LOXL4, LPA, LPAR1, LPAR2, LPAR3, LPAR4, LPAR5, LPAR6,
LPCAT1, LPCAT2, LPCAT3, LPCAT4, LPGAT1, LPIN1, LPIN2, LPL, LPO, LPP, LPXN, LRAT, LRATD2, LRBA, LRCH3, LRCH4, LRFN1, LRFN2, LRFN3, LRFN4, LRFN5, LRG1, LRGUK, LRIF1, LRIG1,
LRIG2, LRIT1, LRIT2, LRIT3, LRMDA, LRP1, LRP10, LRP11, LRP12, LRP2, LRP2BP, LRP3, LRP4, LRP5, LRP6, LRP8, LRPAP1, LRPPRC, LRR1, LRRC1, LRRC10, LRRC15, LRRC17, LRRC18, LRRC19,
LRRC24, LRRC25, LRRC26, LRRC32, LRRC37A, LRRC37A3, LRRC37B, LRRC38, LRRC3B, LRRC40, LRRC41, LRRC45, LRRC46, LRRC47, LRRC49, LRRC4B, LRRC4C, LRRC52, LRRC55, LRRC57, LRRC59, LRRC7, LRRC70, LRRC8A, LRRC8B,
LRRC8C, LRRC8D, LRRC8E, LRRCC1, LRRD1, LRRFIP1, LRRFIP2, LRRK2, LRRN1, LRRN2, LRRN3, LRRN4, LRRN4CL, LRRTM1, LRRTM2, LRRTM3, LRSAM1, LRTM1, LRTM2, LRTOMT, LRWD1, LSAMP, LSG1, LSM1, LSM10,
LSM11, LSM14A, LSM14B, LSM3, LSM4, LSM5, LSM6, LSMEM1, LSP1, LSR, LSS, LTA, LTA4H, LTAP1, LTB, LTB4R, LTBP1, LTBP3, LTBP4, LTBR, LTC4S, LTF, LTK, LTN1, LTV1,
LUC7L, LUC7L2, LUC7L3, LUM, LURAP1, LUZP1, LUZP2, LUZP4, LXN, LY6D, LY6E, LY6H, LY6K, LY75, LY86, LY9, LY96, LYAR, LYG1, LYL1, LYN, LYNX1, LYPD1, LYPD2, LYPD3,
LYPD4, LYPD5, LYPD6, LYPD6B, LYPLA1, LYPLA2, LYPLAL1, LYRM1, LYRM2, LYRM4, LYRM7, LYSET, LYSMD3, LYSMD4, LYST, LYVE1, LYZ, LYZL1, LYZL2, LYZL4, LYZL6, LZIC, LZTFL1, LZTR1, LZTS1,
LZTS2, M1AP, M6PR, MAB21L1, MAB21L2, MACC1, MACF1, MACIR, MACO1, MACROD1, MACROD2, MACROH2A1, MACROH2A2, MAD1L1, MAD2L1, MAD2L1BP, MAD2L2, MADCAM1, MADD, MAEA, MAEL, MAF, MAF1, MAFB, MAFF,
MAFG, MAFK, MAG, MAGEA1, MAGEA10, MAGEA11, MAGEA2, MAGEA2B, MAGEA3, MAGEB18, MAGED1, MAGED2, MAGEE1, MAGEF1, MAGEH1, MAGEL2, MAGI1, MAGI2, MAGI3, MAGOH, MAGOHB, MAGT1, MAIP1, MAK, MAK16,
MAL, MALL, MALSU1, MALT1, MAMDC2, MAMDC4, MAML2, MAML3, MAMLD1, MAMSTR, MAN1A1, MAN1A2, MAN1B1, MAN1C1, MAN2A1, MAN2A2, MAN2B1, MAN2B2, MAN2C1, MANBA, MANBAL, MANEA, MANEAL, MANF, MANSC1,
MAOA, MAOB, MAP10, MAP1A, MAP1B, MAP1LC3A, MAP1LC3B, MAP1LC3B2, MAP1S, MAP2, MAP2K1, MAP2K2, MAP2K3, MAP2K4, MAP2K5, MAP2K6, MAP2K7, MAP3K1, MAP3K10, MAP3K11, MAP3K12, MAP3K13, MAP3K15, MAP3K19, MAP3K2,
MAP3K3, MAP3K4, MAP3K5, MAP3K6, MAP3K7, MAP3K7CL, MAP3K8, MAP3K9, MAP4, MAP4K2, MAP4K3, MAP4K4, MAP4K5, MAP6, MAP6D1, MAP7, MAP7D1, MAP7D2, MAP7D3, MAP9, MAPDA, MAPK1, MAPK10, MAPK11, MAPK12,
MAPK13, MAPK14, MAPK15, MAPK3, MAPK6, MAPK7, MAPK8, MAPK8IP1, MAPK8IP2, MAPK8IP3, MAPK9, MAPKAP1, MAPKAPK3, MAPKAPK5, MAPKBP1, MAPRE1, MAPRE2, MAPRE3, MAPT, MARCHF1, MARCHF10, MARCHF2, MARCHF3, MARCHF4, MARCHF5,
MARCHF6, MARCHF7, MARCHF8, MARCHF9, MARCKS, MARCKSL1, MARCO, MARF1, MARK2, MARK3, MARK4, MARS1, MARS2, MARVELD1, MARVELD2, MARVELD3, MASP1, MASP2, MAST1, MAST2, MAST3, MAST4, MASTL, MAT1A, MAT2A,
MAT2B, MATK, MATN1, MATN2, MATN3, MATN4, MATR3, MAU2, MAVS, MAX, MAZ, MB, MB21D2, MBD1, MBD2, MBD3, MBD4, MBD5, MBD6, MBIP, MBL2, MBLAC1, MBLAC2, MBNL1, MBNL2,
MBNL3, MBOAT1, MBOAT2, MBP, MBTD1, MBTPS1, MBTPS2, MC1R, MC2R, MC4R, MC5R, MCAM, MCAT, MCC, MCCC1, MCCC2, MCEE, MCEMP1, MCF2, MCF2L, MCF2L2, MCFD2, MCHR1, MCHR2, MCL1,
MCM10, MCM2, MCM3, MCM3AP, MCM4, MCM5, MCM6, MCM7, MCM8, MCM9, MCMBP, MCMDC2, MCOLN1, MCOLN2, MCOLN3, MCPH1, MCRS1, MCTP1, MCTP2, MCTS1, MCU, MCUB, MCUR1, MDFI, MDGA1,
MDGA2, MDH1, MDH1B, MDK, MDM2, MDM4, MDN1, MDP1, ME1, ME2, ME3, MEA1, MEAF6, MEAK7, MECOM, MECP2, MECR, MED1, MED10, MED11, MED12, MED12L, MED13, MED13L, MED14,
MED15, MED17, MED18, MED19, MED20, MED21, MED22, MED23, MED24, MED25, MED26, MED28, MED29, MED30, MED31, MED4, MED6, MED7, MED8, MED9, MEDAG, MEF2A, MEF2B, MEF2C, MEF2D,
MEFV, MEGF10, MEGF11, MEGF6, MEGF8, MEGF9, MEI1, MEIOB, MEIS1, MEIS2, MEIS3, MELK, MELTF, MEMO1, MEN1, MEOX1, MEOX2, MEP1A, MEP1B, MEPCE, MEPE, MERTK, MESD, MESP1, MET,
METAP1, METAP1D, METAP2, METRN, METRNL, METTL1, METTL13, METTL14, METTL15, METTL16, METTL17, METTL18, METTL21A, METTL22, METTL23, METTL24, METTL25, METTL25B, METTL2A, METTL2B, METTL3, METTL4, METTL5, METTL6, METTL8,
MEX3B, MEX3C, MEX3D, MFAP1, MFAP2, MFAP3, MFAP3L, MFAP4, MFAP5, MFF, MFGE8, MFN1, MFN2, MFNG, MFRP, MFSD1, MFSD11, MFSD12, MFSD2A, MFSD2B, MFSD6, MFSD6L, MFSD8, MGA, MGAM,
MGARP, MGAT1, MGAT2, MGAT3, MGAT4A, MGAT4B, MGAT4C, MGAT5, MGAT5B, MGLL, MGME1, MGMT, MGP, MGRN1, MGST1, MGST2, MGST3, MIA, MIA2, MIA3, MIB1, MIB2, MICAL1, MICAL2, MICAL3,
MICALL1, MICALL2, MICB, MICOS10, MICOS13, MICU1, MICU2, MICU3, MID1, MID1IP1, MID2, MIDEAS, MIDN, MIEF1, MIEF2, MIEN1, MIER1, MIER2, MIER3, MIF, MIF4GD, MIGA1, MIGA2, MIMS2, MINAR1,
MINDY1, MINDY2, MINDY3, MINK1, MINPP1, MIOS, MIOX, MIP, MIPEP, MIPOL1, MIR9-1HG, MIS18A, MIS18BP1, MISO1, MISP, MITD1, MITF, MIXL1, MKKS, MKLN1, MKNK1, MKNK2, MKRN1, MKRN2, MKRN3,
MKS1, MKX, MLANA, MLC1, MLEC, MLF1, MLF2, MLH1, MLH3, MLIP, MLL4_HUMAN, MLLT10, MLLT11, MLLT3, MLLT6, MLN, MLNR, MLPH, MLST8, MLX, MLXIP, MLYCD, MMAA, MMAB, MMACHC,
MMADHC, MMD, MMD2, MME, MMGT1, MMP1, MMP10, MMP11, MMP13, MMP14, MMP15, MMP16, MMP19, MMP2, MMP20, MMP21, MMP23B, MMP24, MMP26, MMP28, MMP3, MMP7, MMP8, MMP9, MMRN1,
MMRN2, MMS19, MMS22L, MMUT, MN1, MNAT1, MND1, MNDA, MNMIP1, MNS1, MNT, MNX1, MOAP1, MOB1A, MOB1B, MOB2, MOB3A, MOB3B, MOB3C, MOB4, MOBP, MOCOS, MOCS1, MOCS2, MOCS3,
MOG, MOGAT1, MOGAT2, MOGS, MOK, MON1A, MON1B, MON2, MORC1, MORC2, MORC3, MORC4, MORF4L1, MORF4L2, MORN3, MOS, MOSPD1, MOSPD2, MOSPD3, MOV10, MOV10L1, MOXD1, MPC1, MPC2, MPDU1

Term: animal
Any of a kingdom (Animalia) of living things including many-celled organisms and often many of the single-celled ones (as protozoans) that typically differ from plants in having cells without cellulose walls, in lacking chlorophyll and the capacity for photosynthesis, in requiring more complex food materials (as proteins), in being organized to a greater degree of complexity, and in having the capacity for spontaneous movement and rapid motor responses to stimulation.
Identifier: BTO:0000042
Parent terms: is a tissues, cell types and enzyme sources
Child terms with annotated genes: whole body (15956)
